Organism: Drosophila melanogaster
Source: Gene Ontology annotations
Aspect: molecular function
Evidence codes: IBA biological aspect of ancestor; IDA direct assay

Genes annotated directly (5):
- Br140 (Bromodomain-containing protein, 140kD): enables, IDA PMID:27198229
- Eaf6 (Esa1-associated factor 6): enables, IDA PMID:27198229
- Ing5 (Inhibitor of growth family member 5): enables, IDA PMID:27198229
- Naa15-16 (N(alpha)-acetyltransferase 15/16): enables, IBA
- psidin (phagocyte signaling impaired): enables, IBA

GO term: acetyltransferase activator activity
Binds to and increases the activity of an acetyltransferase, an enzyme which catalyzes the transfer of an acetyl group to an acceptor molecule.
Identifier: GO:0010698
Synonyms: acetyltransferase stimulator activity
Parent terms: is a enzyme activator activity
